Set: TG(18:1(9Z)/20:1(11Z)/20:1(11Z))[iso3]
Species: Homo sapiens
Database: Harmonizome dataset HMDB Metabolites of Enzymes
Link: http://www.hmdb.ca/metabolites/HMDB05457
Set type: metabolite
Association: protein-metabolite associations by manual literature curation
Measurement: association by literature curation

Genes (30):
- PLIN4 (perilipin 4)
- PNPLA2 (patatin like domain 2, triacylglycerol lipase)
- MOGAT3 (monoacylglycerol O-acyltransferase 3)
- PNLIP (pancreatic lipase)
- GPAT3 (glycerol-3-phosphate acyltransferase 3)
- CPT1A (carnitine palmitoyltransferase 1A)
- PNPLA3 (patatin like domain 3, 1-acylglycerol-3-phosphate O-acyltransferase)
- PNLIPRP1 (pancreatic lipase related protein 1)
- MOGAT1 (monoacylglycerol O-acyltransferase 1)
- LIPC (lipase C, hepatic type)
- LIPA (lipase A, lysosomal acid type)
- MGLL (monoglyceride lipase)
- PNPLA4 (patatin like domain 4, phospholipase and triacylglycerol lipase)
- MTTP (microsomal triglyceride transfer protein)
- PNLIPRP2 (pancreatic lipase related protein 2 (gene/pseudogene))
- LIPG (lipase G, endothelial type)
- DGAT2 (diacylglycerol O-acyltransferase 2)
- PLB1 (phospholipase B1)
- LPL (lipoprotein lipase)
- PNLIPRP3 (pancreatic lipase related protein 3)
- LIPF (lipase F, gastric type)
- APOC2 (apolipoprotein C2)
- P4HB (prolyl 4-hydroxylase subunit beta)
- MOGAT2 (monoacylglycerol O-acyltransferase 2)
- LIPE (lipase E, hormone sensitive type)
- CPT1B (carnitine palmitoyltransferase 1B)
- CEL (carboxyl ester lipase)
- DGAT1 (diacylglycerol O-acyltransferase 1)
- CES1 (carboxylesterase 1)
- CPT2 (carnitine palmitoyltransferase 2)
